# keratoconjunctivitis

Organism: Mus musculus
Source: Alliance of Genome Resources disease annotations
Evidence codes: IEA electronic annotation

Simultaneous inflammation of the cornea and conjunctiva.

Associated genes (3):
- Muc5ac (mucin 5, subtypes A and C, tracheobronchial/gastric): marker via orthology, IEA based on MUC5AC (Hsa)
- Tlr2 (toll-like receptor 2): marker via orthology, IEA based on TLR2 (Hsa)
- Muc16 (mucin 16): marker via orthology, IEA based on MUC16 (Hsa)

Further genes annotated to more specific terms (4):
- Ccr5 (C-C motif chemokine receptor 5)
- Maml1 (mastermind like transcriptional coactivator 1)
- Tnf (tumor necrosis factor)
- Il6 (interleukin 6)

Identifier: DOID:9368
Parent terms: is a keratitis; is a conjunctivitis
Child terms with annotated genes: keratoconjunctivitis sicca (4)
